Gene list: MP:0008075 decreased CD4-positive, alpha beta T cell number
Species: Mus musculus
Database: Enrichr library MGI Mammalian Phenotype 2017
Set type: genes associated with a phenotype

Genes (130):
- Cd84 (CD84 antigen)
- Ets1 (Ets proto-oncogene 1, transcription factor)
- Pla2g10 (phospholipase A2, group X)
- Nup98 (nucleoporin 98)
- Cd247 (CD247 antigen)
- Rel (Rel proto-oncogene, NFKB subunit)
- Coro1a (coronin, actin binding protein 1A)
- Prkdc (protein kinase, DNA activated, catalytic polypeptide)
- Dll1 (delta like canonical Notch ligand 1)
- HLA-DQA1
- THUMPD3-AS1
- Nr3c1 (nuclear receptor subfamily 3, group C, member 1)
- Ap1g1 (adaptor protein complex AP-1, gamma 1 subunit)
- HLA-DQB1
- Elk4 (ETS transcription factor ELK4)
- Enc1 (ectodermal-neural cortex 1)
- Ccr7 (C-C motif chemokine receptor 7)
- Cd83 (CD83 antigen)
- Acp2 (acid phosphatase 2, lysosomal)
- Tespa1 (thymocyte expressed, positive selection associated 1)
- ZNF565
- Zfp335 (zinc finger protein 335)
- Gpr15 (G protein-coupled receptor 15)
- Cd74 (CD74 antigen (invariant polypeptide of major histocompatibility complex, class II antigen-associated))
- Ifnlr1 (interferon lambda receptor 1)
- Rfx5 (regulatory factor X, 5 (influences HLA class II expression))
- Lep (leptin)
- Grap2 (GRB2-related adaptor protein 2)
- Pik3cg (phosphatidylinositol-4,5-bisphosphate 3-kinase catalytic subunit gamma)
- Il7r (interleukin 7 receptor)
- Tbx21 (T-box 21)
- Cd3d (CD3 antigen, delta polypeptide)
- Asxl1 (ASXL transcriptional regulator 1)
- Kdelr1 (KDEL (Lys-Asp-Glu-Leu) endoplasmic reticulum protein retention receptor 1)
- Nkx2-3 (NK2 homeobox 3)
- Esr1 (estrogen receptor 1 (alpha))
- Jak3 (Janus kinase 3)
- CTSV
- Slfn2 (schlafen 2)
- Msi2 (musashi RNA-binding protein 2)
- Tcra (T cell receptor alpha chain)
- Lcp2 (lymphocyte cytosolic protein 2)
- Rhoh (ras homolog family member H)
- Sema4d (sema domain, immunoglobulin domain (Ig), transmembrane domain (TM) and short cytoplasmic domain, (semaphorin) 4D)
- Nfe2l2 (nuclear factor, erythroid derived 2, like 2)
- C9ORF142
- Cd5 (CD5 antigen)
- Prkcq (protein kinase C, theta)
- Atm (ataxia telangiectasia mutated)
- Sgpl1 (sphingosine phosphate lyase 1)
- Lig4 (ligase IV, DNA, ATP-dependent)
- Cadm1 (cell adhesion molecule 1)
- Lck (lck proto-oncogene, Src family tyrosine kinase)
- Spns2 (SPNS lysolipid transporter 2, sphingosine-1-phosphate)
- Il5ra (interleukin 5 receptor, alpha)
- Runx1 (runt related transcription factor 1)
- Foxn1 (forkhead box N1)
- Ptpn2 (protein tyrosine phosphatase, non-receptor type 2)
- Sp3 (trans-acting transcription factor 3)
- Themis (thymocyte selection associated)
- Tgfb1 (transforming growth factor, beta 1)
- Cyld (CYLD lysine 63 deubiquitinase)
- Nckap1l (NCK associated protein 1 like)
- Cd4 (CD4 antigen)
- Cd55 (CD55 molecule, decay accelerating factor for complement)
- Ccr6 (C-C motif chemokine receptor 6)
- Lepr (leptin receptor)
- Shcbp1 (Shc SH2-domain binding protein 1)
- Rorc (RAR-related orphan receptor gamma)
- Ciita (class II transactivator)
- Rasgrp1 (RAS guanyl releasing protein 1)
- Prkch (protein kinase C, eta)
- Tmem127 (transmembrane protein 127)
- Fbxo7 (F-box protein 7)
- Arhgef6 (Rac/Cdc42 guanine nucleotide exchange factor 6)
- Def6 (differentially expressed in FDCP 6)
- Pbx1 (pre B cell leukemia homeobox 1)
- Rasa3 (RAS p21 protein activator 3)
- Mmp19 (matrix metallopeptidase 19)
- Ptprc (protein tyrosine phosphatase receptor type C)
- Ccr2 (C-C motif chemokine receptor 2)
- Clpp (caseinolytic mitochondrial matrix peptidase proteolytic subunit)
- Ifngr1 (interferon gamma receptor 1)
- Hnrnpll (heterogeneous nuclear ribonucleoprotein L-like)
- Sharpin (SHANK-associated RH domain interacting protein)
- Dock2 (dedicator of cyto-kinesis 2)
- Fas (Fas cell surface death receptor)
- Aldh2 (aldehyde dehydrogenase 2, mitochondrial)
- Tox (thymocyte selection-associated high mobility group box)
- Ighm (immunoglobulin heavy constant mu)
- Vav1 (vav guanine nucleotide exchange factor 1)
- Tcrb (T cell receptor beta chain)
- Hax1 (HCLS1 associated X-1)
- Diaph1 (diaphanous related formin 1)
- Clec10a (C-type lectin domain family 10, member A)
- Ccr1 (C-C motif chemokine receptor 1)
- Itgam (integrin alpha M)
- C1ORF159
- Tcf7 (transcription factor 7, T cell specific)
- Pnp (purine-nucleoside phosphorylase)
- Gmds (GDP-mannose 4, 6-dehydratase)
- Nbn (nibrin)
- Zap70 (zeta-chain (TCR) associated protein kinase)
- Dgkz (diacylglycerol kinase zeta)
- Stk4 (serine/threonine kinase 4)
- Rnf8 (ring finger protein 8)
- Rag1 (recombination activating 1)
- Pax1 (paired box 1)
- Itgb7 (integrin beta 7)
- HLA-DMA
- Spi1 (Spi-1 proto-oncogene)
- Lbr (lamin B receptor)
- Itgal (integrin alpha L)
- Bmf (BCL2 modifying factor)
- Dock8 (dedicator of cytokinesis 8)
- Gpr83 (G protein-coupled receptor 83)
- Gper1 (G protein-coupled estrogen receptor 1)
- Il21r (interleukin 21 receptor)
- Trp53bp1 (transformation related protein 53 binding protein 1)
- Ccl5 (C-C motif chemokine ligand 5)
- Zbtb1 (zinc finger and BTB domain containing 1)
- Batf (basic leucine zipper transcription factor, ATF-like)
- Rassf2 (Ras association (RalGDS/AF-6) domain family member 2)
- Nfkbia (nuclear factor of kappa light polypeptide gene enhancer in B cells inhibitor, alpha)
- Mtor (mechanistic target of rapamycin kinase)
- Abca4 (ATP-binding cassette, sub-family A member 4)
- Ruvbl2 (RuvB-like AAA ATPase 2)
- Sytl1 (synaptotagmin-like 1)
- Zbtb7b (zinc finger and BTB domain containing 7B)
- Dck (deoxycytidine kinase)
